GO0000149 snare binding
Homo sapiens, miEAA, miRWalk GO mature

microRNAs (19):
- hsa-miR-16-5p
- hsa-miR-193b-3p
- hsa-miR-15b-5p
- hsa-miR-30a-5p
- hsa-miR-25-3p
- hsa-miR-93-5p
- hsa-miR-3200-3p
- hsa-miR-192-5p
- hsa-miR-92a-3p
- hsa-miR-328-3p
- hsa-miR-130b-3p
- hsa-miR-124-3p
- hsa-miR-7-5p
- hsa-miR-22-3p
- hsa-miR-1-3p
- hsa-miR-148a-3p
- hsa-miR-19b-3p
- hsa-miR-378a-3p
- hsa-miR-215-5p
